Organism: Danio rerio
Source: Gene Ontology annotations
Aspect: molecular function
Evidence codes: IBA biological aspect of ancestor; ISS sequence or structural similarity

Genes annotated directly (1):
- fan1 (FANCD2 and FANCI associated nuclease 1): enables, ISS; IBA

GO term: flap-structured DNA binding
Binding to a flap structure in DNA. A DNA flap structure is one in which a single-stranded length of DNA or RNA protrudes from a double-stranded DNA molecule.
Identifier: GO:0070336
Parent terms: is a DNA binding
